Cell type: Mantle cells, Hair
Species: Danio rerio
Database: singleCellBase
Papers: scRNA-Seq reveals distinct stem cell populations that drive hair cell regeneration after loss of Fgf and Notch signaling
Tissue: Hair

Markers, PMID 30681411 (3):
ovgp1, sfrp1a, tspan1
